thin retinal outer nuclear layer
Mus musculus (genes given as human orthologs), Harmonizome dataset MPO Gene-Phenotype Associations

reduced thickness of the retinal layer that contains the nuclei and cell bodies of rods and cones (Mammalian Phenotype Ontology, MP_0008515)

Link: http://www.informatics.jax.org/searches/Phat.cgi?id=MP:0008515
Set type: phenotype
Association: gene-phenotype associations from phenotyping studies of knockout mice
Measurement: association by various assays depending on phenotype

Genes (70):
- ABCA4 (ATP binding cassette subfamily A member 4)
- AGTPBP1 (ATP/GTP binding carboxypeptidase 1)
- AHI1 (Abelson helper integration site 1)
- AIPL1 (AIP like 1 HSP90 co-chaperone)
- APOE (apolipoprotein E)
- ATOH7 (atonal bHLH transcription factor 7)
- ATP1B2 (ATPase Na+/K+ transporting subunit beta 2)
- ATP8A2 (ATPase phospholipid transporting 8A2)
- BBS12 (Bardet-Biedl syndrome 12)
- C1QTNF5 (C1q and TNF related 5)
- CABP4 (calcium binding protein 4)
- CCDC66 (coiled-coil domain containing 66)
- CEP290 (centrosomal protein 290)
- CHM (CHM Rab escort protein)
- CLCN2 (chloride voltage-gated channel 2)
- CLCN7 (Cl-/H+ antiporter 7)
- CLN8 (CLN8 transmembrane ER and ERGIC protein)
- CRB1 (crumbs cell polarity complex component 1)
- CRX (cone-rod homeobox)
- CX3CR1 (C-X3-C motif chemokine receptor 1)
- DNAJC5 (DnaJ heat shock protein family (Hsp40) member C5)
- E2F1 (E2F transcription factor 1)
- ELOVL4 (ELOVL fatty acid elongase 4)
- FKRP (fukutin related protein)
- FOS (Fos proto-oncogene, AP-1 transcription factor subunit)
- FSCN2 (fascin actin-bundling protein 2, retinal)
- GNAT1 (G protein subunit alpha transducin 1)
- GUCA1A (guanylate cyclase activator 1A)
- LARGE1 (LARGE xylosyl- and glucuronyltransferase 1)
- LGR4 (leucine rich repeat containing G protein-coupled receptor 4)
- LRAT (lecithin retinol acyltransferase)
- LRP5 (LDL receptor related protein 5)
- MAB21L1 (mab-21 like 1)
- MERTK (MER proto-oncogene, tyrosine kinase)
- MFRP (membrane frizzled-related protein)
- NAGLU (N-acetyl-alpha-glucosaminidase)
- NPHP1 (nephrocystin 1)
- NPHP4 (nephrocystin 4)
- NR2E1 (nuclear receptor subfamily 2 group E member 1)
- NXNL1 (nucleoredoxin like 1)
- OAT (ornithine aminotransferase)
- OPA3 (outer mitochondrial membrane lipid metabolism regulator OPA3)
- OTX2 (orthodenticle homeobox 2)
- PDE6A (phosphodiesterase 6A)
- PDE6B (phosphodiesterase 6B)
- PFDN5 (prefoldin subunit 5)
- POMGNT1 (protein O-linked mannose N-acetylglucosaminyltransferase 1 (beta 1,2-))
- POU4F2 (POU class 4 homeobox 2)
- PRPH2 (peripherin 2)
- RBP3 (retinol binding protein 3)
- RD3 (RD3 regulator of GUCY2D)
- RDH13 (retinol dehydrogenase 13)
- RHO (rhodopsin)
- ROM1 (retinal outer segment membrane protein 1)
- RP1 (RP1 axonemal microtubule associated)
- RP1L1 (RP1 like 1)
- RPE65 (retinoid isomerohydrolase RPE65)
- RPGR (retinitis pigmentosa GTPase regulator)
- RPGRIP1 (RPGR interacting protein 1)
- RRAS2 (RAS related 2)
- SAXO6 (stabilizer of axonemal microtubules 6)
- SEMA4A (semaphorin 4A)
- SLC4A7 (solute carrier family 4 member 7)
- TSPAN12 (tetraspanin 12)
- TUB (TUB bipartite transcription factor)
- TULP1 (TUB like protein 1)
- UCHL3 (ubiquitin C-terminal hydrolase L3)
- UNC119 (unc-119 lipid binding chaperone)
- VLDLR (very low density lipoprotein receptor)
- WHRN (whirlin)
